co-transcriptional mRNA 3'-end processing, cleavage and polyadenylation pathway
Canis lupus familiaris, Gene Ontology annotations

Any process involved in transcription termination-coupled 3' processing of RNA polymerase II mRNA transcripts by the 3' end cleavage and addition of a poly(A) tail.

Identifier: GO:0180010
Synonyms: cotranscriptional 3' processing of RNA polymerase II mRNA transcripts
Parent terms: is a mRNA 3'-end processing; is a co-transcriptional RNA 3'-end processing, cleavage and polyadenylation pathway
Aspect: biological process
Evidence codes: IBA biological aspect of ancestor; IEA electronic annotation

Genes annotated directly (4):
- A0A8I3NJH8: involved in, IBA
- A0A8I3PB68: involved in, IBA
- A0A8I3PWM5: involved in, IBA
- CSTF3 (cleavage stimulation factor subunit 3): involved in, IBA; IEA

Genes annotated directly: involved in, IEA (4):
- CPSF3 (cleavage and polyadenylation specific factor 3)
- PAPOLA (poly(A) polymerase alpha)
- CPSF7 (cleavage and polyadenylation specific factor 7)
- TUT1 (terminal uridylyl transferase 1, U6 snRNA-specific)
